# GOBP_INFLAMMASOME_MEDIATED_SIGNALING_PATHWAY

Organism: Homo sapiens
Source: MSigDB 2026.2.Hs, GO biological process

inflammasome-mediated signaling pathway

Members (65):
- TLR9 (toll like receptor 9)
- MARK4 (microtubule affinity regulating kinase 4)
- HSPA8 (heat shock protein family A (Hsp70) member 8)
- ADCY7 (adenylate cyclase 7)
- EIF2AK2 (eukaryotic translation initiation factor 2 alpha kinase 2)
- NLRC3 (NLR family CARD domain containing 3)
- OR6A2 (olfactory receptor family 6 subfamily A member 2)
- PTPN22 (protein tyrosine phosphatase non-receptor type 22)
- LATS2 (large tumor suppressor kinase 2)
- GNAS (GNAS complex locus)
- MEFV (MEFV innate immunity regulator, pyrin)
- ZDHHC1 (zDHHC palmitoyltransferase 1)
- MYD88 (MYD88 innate immune signal transduction adaptor)
- IFI16 (interferon gamma inducible protein 16)
- IRAK4 (interleukin 1 receptor associated kinase 4)
- ZNFX1 (zinc finger NFX1-type containing 1)
- DDX3X (DEAD-box helicase 3 X-linked)
- KCNK13 (potassium two pore domain channel subfamily K member 13)
- BTK (Bruton tyrosine kinase)
- TREM2 (triggering receptor expressed on myeloid cells 2)
- MAVS (mitochondrial antiviral signaling protein)
- GBP2 (guanylate binding protein 2)
- NEK7 (NIMA related kinase 7)
- PRKD1 (protein kinase D1)
- TLR4 (toll like receptor 4)
- OGT (O-linked N-acetylglucosamine (GlcNAc) transferase)
- CASP1 (caspase 1)
- STMP1 (short transmembrane mitochondrial protein 1)
- P2RX7 (purinergic receptor P2X 7)
- IRAK1 (interleukin 1 receptor associated kinase 1)
- ABHD17A (abhydrolase domain containing 17A, depalmitoylase)
- CARD8 (caspase recruitment domain family member 8)
- TLR6 (toll like receptor 6)
- PYDC2 (pyrin domain containing 2)
- NLRP1 (NLR family pyrin domain containing 1)
- CSNK1A1 (casein kinase 1 alpha 1)
- PYCARD (PYD and CARD domain containing)
- USP50 (ubiquitin specific peptidase 50)
- FBXL2 (F-box and leucine rich repeat protein 2)
- ABHD8 (abhydrolase domain containing 8)
- IRGM (immunity related GTPase M)
- LAMP2 (lysosome associated membrane protein 2)
- TRIM65 (tripartite motif containing 65)
- CASR (calcium sensing receptor)
- CD36 (CD36 molecule (CD36 blood group))
- PLCG2 (phospholipase C gamma 2)
- ZDHHC5 (zDHHC palmitoyltransferase 5)
- MAPK8 (mitogen-activated protein kinase 8)
- TRIM31 (tripartite motif containing 31)
- KCNK6 (potassium two pore domain channel subfamily K member 6)
- MARCHF5 (membrane associated ring-CH-type finger 5)
- FAM120A (family with sequence similarity 120 member A)
- CPTP (ceramide-1-phosphate transfer protein)
- PYDC5 (pyrin domain containing 5)
- CCDC92 (coiled-coil domain containing 92)
- GBP5 (guanylate binding protein 5)
- ZDHHC12 (zDHHC palmitoyltransferase 12)
- PPP2CA (protein phosphatase 2 catalytic subunit alpha)
- NLRP6 (NLR family pyrin domain containing 6)
- BRCC3 (BRCA1/BRCA2-containing complex subunit 3)
- NLRP3 (NLR family pyrin domain containing 3)
- LATS1 (large tumor suppressor kinase 1)
- DHX33 (DEAH-box helicase 33)
- TRIM11 (tripartite motif containing 11)
- IRAK2 (interleukin 1 receptor associated kinase 2)

Exact source: GO:0141084
